Organism: Rattus norvegicus
Source: Rat Genome Database disease ontology annotations
Evidence codes: ISO sequence orthology

Genes annotated directly (9):
- Dlst (dihydrolipoamide S-succinyltransferase): ISO from ClinVar PMID:25741868
- Max (MYC associated transcriptional regulator X): ISO from ClinVar PMID:21685915
- Sdha (succinate dehydrogenase complex flavoprotein subunit A): ISO from ClinVar PMID:11423010
- Sdhaf2 (succinate dehydrogenase complex assembly factor 2): ISO from ClinVar PMID:16199547
- Sdhb (succinate dehydrogenase complex iron sulfur subunit B): ISO from ClinVar PMID:12000816
- Sdhc (succinate dehydrogenase complex subunit C): ISO from ClinVar PMID:12658451
- Sdhd (succinate dehydrogenase complex subunit D): ISO from ClinVar PMID:11391796
- Tmem127 (transmembrane protein 127): ISO from ClinVar PMID:20154675
- Vhl (von Hippel-Lindau tumor suppressor): ISO from ClinVar PMID:12624160

Further genes annotated to more specific terms (58):
B9d1, Csde1, Pik3c2a, Samd15, Ptprd, Cartpt, Rars2, Pou2f1, Phc3, Apeh, Ddx19a, Prkar1a, Fem1b, Riox2, Pip4k2b, Enox2, Ccdc30, Vsig4, Usp9x, Cdk5rap2, Cstf1, Cdc27, Vezt, Tp53bp1, Malt1,
Ptk6, Riok1, Mtm1, Tsga13, Tmem208, Pex3, Ide, Sirt6, Pilral1, Coa8, Gmpr, Zmynd11, Slc25a11, Mier2, Stk40, Ganab, Cdk5rap3, Nsmce4a, Psme4, Cacna1d, Tsga10, Als2, Pcyox1, Trim31, Afg3l2,
Hes1, Cox15, Rsrc2, Eif3e, Lipj, Xpot, Hsp90aa1, Tfr2

Disease: Hereditary Paraganglioma-Pheochromocytoma Syndromes
Identifier: DOID:9005607
Parent terms: is a paraganglioma; is a Hereditary Neoplastic Syndromes
Child terms with annotated genes: pheochromocytoma/paraganglioma syndrome 1 (58); pheochromocytoma/paraganglioma syndrome 2 (1); pheochromocytoma/paraganglioma syndrome 3 (2); pheochromocytoma/paraganglioma syndrome 4 (1); pheochromocytoma/paraganglioma syndrome 5 (2); pheochromocytoma/paraganglioma syndrome 6 (1); pheochromocytoma/paraganglioma syndrome 7 (1)
